MIR4523
Homo sapiens, miEAA, NPInter mature

microRNAs (10):
hsa-miR-670-5p, hsa-miR-23c, hsa-miR-25-3p, hsa-miR-23a-3p, hsa-miR-92a-1-5p, hsa-miR-92b-3p, hsa-miR-367-3p, hsa-miR-363-5p, hsa-miR-23b-3p, hsa-miR-425-5p
